abnormal CD8-positive, alpha-beta T cell number
Mus musculus, Mouse Genome Informatics, Mammalian Phenotype annotations of single-gene genotypes

anomaly in the number of the regulatory subset of T lymphocytes that are involved in MHC class I restricted interactions

Identifier: MP:0008077
Synonyms: abnormal CD8+ T cell number; abnormal CD8-positive T cell number
Parent terms: is a abnormal CD8-positive, alpha beta T cell morphology; is a abnormal alpha-beta T cell number
Child terms with annotated genes: increased CD8-positive, alpha-beta T cell number (194); decreased CD8-positive, alpha-beta T cell number (209); abnormal CD8-positive, alpha-beta memory T cell number (103); abnormal KLRG1+ CD8-positive alpha-beta T cell number (5); abnormal CD8-positive, naive alpha-beta T cell number (67); abnormal CD8-positive, CD25-positive, alpha-beta T cell number (3)
Further genes annotated only to more specific terms: 339

Genes whose perturbation gives this phenotype (4):
- Diaph1 (diaphanous related formin 1): Diaph1<M1Btlr>/Diaph1<M1Btlr>; Diaph1<M1Btlr>/Diaph1<+>
- Dock2 (dedicator of cyto-kinesis 2): Dock2<M16Btlr>/Dock2<M16Btlr>
- Il1r2 (interleukin 1 receptor, type II): Il1r2<tm1.2Mchc>/Il1r2<tm1.2Mchc> PMID:38329807
- Zbtb7b (zinc finger and BTB domain containing 7B): Zbtb7b<tm1.1Rbo>/Zbtb7b<tm1.1Rbo> PMID:18776904
